Gene list: abnormal hand bone ossification
Species: Homo sapiens
Database: Harmonizome dataset HPO Gene-Disease Associations
Description: An abnormality of the formation and mineralization of any bone of the skeleton of hand. (Human Phenotype Ontology, HP_0010660)
Link: http://compbio.charite.de/hpoweb/showterm?id=HP:0010660
Set type: phenotype
Association: gene-phenotype associations by mapping disease genes to disease phenotypes
Measurement: association by data aggregation

Genes (20):
- PTCH2 (patched 2)
- EBP (EBP cholestenol delta-isomerase)
- GPC3 (glypican 3)
- CHST3 (carbohydrate sulfotransferase 3)
- FLNB (filamin B)
- TRIP11 (thyroid hormone receptor interactor 11)
- SUFU (SUFU negative regulator of hedgehog signaling)
- RMRP (RNA component of mitochondrial RNA processing endoribonuclease)
- XYLT1 (xylosyltransferase 1)
- IHH (Indian hedgehog signaling molecule)
- HOXA13 (homeobox A13)
- PTCH1 (patched 1)
- PIGV (phosphatidylinositol glycan anchor biosynthesis class V)
- SLC35D1 (solute carrier family 35 member D1)
- TRPV4 (transient receptor potential cation channel subfamily V member 4)
- DDR2 (discoidin domain receptor tyrosine kinase 2)
- MATN3 (matrilin 3)
- CANT1 (calcium activated nucleotidase 1)
- PTH1R (parathyroid hormone 1 receptor)
- B3GALT6 (beta-1,3-galactosyltransferase 6)
